acyltransferase activity
Bos taurus, Gene Ontology annotations

Catalysis of the transfer of an acyl group from one compound (donor) to another (acceptor).

Identifier: GO:0016746
Synonyms: transferase activity, transferring acyl groups
Parent terms: is a transferase activity
Child terms with annotated genes: acyltransferase activity, transferring groups other than amino-acyl groups (204); aminoacyltransferase activity (433); acyltransferase activity, acyl groups converted into alkyl on transfer (5); amino acid acyltransferase activity (13)
Aspect: molecular function
Further genes annotated only to more specific terms: 581
Evidence codes: IBA biological aspect of ancestor; IEA electronic annotation; ISS sequence or structural similarity

Genes annotated directly (3):
- CPT2 (carnitine palmitoyltransferase 2): enables, IEA; ISS
- DLST (dihydrolipoamide S-succinyltransferase): enables, IEA; ISS
- MBOAT1 (membrane bound O-acyltransferase domain containing 1): enables, IBA

Genes annotated directly: enables, IEA (60):
- ZDHHC15 (zinc finger DHHC-type palmitoyltransferase 15)
- DLAT (dihydrolipoamide S-acetyltransferase)
- ACAT1 (acetyl-CoA acetyltransferase 1)
- CHAT (choline O-acetyltransferase)
- LPCAT2 (lysophosphatidylcholine acyltransferase 2)
- ZDHHC24 (zinc finger DHHC-type containing 24)
- HMGCS1 (3-hydroxy-3-methylglutaryl-CoA synthase 1)
- CPT1B (carnitine palmitoyltransferase 1B)
- LPCAT1 (lysophosphatidylcholine acyltransferase 1)
- ZDHHC22 (zinc finger DHHC-type palmitoyltransferase 22)
- ZDHHC12 (zinc finger DHHC-type palmitoyltransferase 12)
- ZDHHC3 (zinc finger DHHC-type palmitoyltransferase 3)
- CPT1C (carnitine palmitoyltransferase 1C)
- AGPAT2 (1-acylglycerol-3-phosphate O-acyltransferase 2)
- HADHB (hydroxyacyl-CoA dehydrogenase trifunctional multienzyme complex subunit beta)
- PLD3 (phospholipase D family member 3)
- GNPAT (glyceronephosphate O-acyltransferase)
- PIGW (phosphatidylinositol glycan anchor biosynthesis class W)
- LPCAT4 (lysophosphatidylcholine acyltransferase 4)
- ZDHHC7 (zinc finger DHHC-type palmitoyltransferase 7)
- CRAT (carnitine O-acetyltransferase)
- OXSM (3-oxoacyl-ACP synthase, mitochondrial)
- ZDHHC9 (zinc finger DHHC-type palmitoyltransferase 9)
- GPAM (glycerol-3-phosphate acyltransferase, mitochondrial)
- F1MVC6
- EP300 (E1A binding protein p300)
- ZDHHC8 (zinc finger DHHC-type palmitoyltransferase 8)
- ACAT2 (acetyl-CoA acetyltransferase 2)
- SCP2 (sterol carrier protein 2)
- CPT1A (carnitine palmitoyltransferase 1A)
- HMGCS2 (3-hydroxy-3-methylglutaryl-CoA synthase 2)
- F1N7P3
- ZDHHC4 (zinc finger DHHC-type palmitoyltransferase 4)
- LPGAT1 (lysophosphatidylglycerol acyltransferase 1)
- ACAA2 (acetyl-CoA acyltransferase 2)
- DBT (dihydrolipoamide branched chain transacylase E2)
- AGPAT4 (1-acylglycerol-3-phosphate O-acyltransferase 4)
- FASN (fatty acid synthase)
- TAFAZZIN (tafazzin, phospholipid-lysophospholipid transacylase)
- ZDHHC14 (zinc finger DHHC-type palmitoyltransferase 14)
- ACAA1 (acetyl-CoA acyltransferase 1)
- ZDHHC13 (zinc finger DHHC-type palmitoyltransferase 13)
- GPAT3 (glycerol-3-phosphate acyltransferase 3)
- PLD4 (phospholipase D family member 4)
- LCLAT1 (lysocardiolipin acyltransferase 1)
- ZDHHC18 (zinc finger DHHC-type palmitoyltransferase 18)
- GPAT4 (glycerol-3-phosphate acyltransferase 4)
- ZDHHC1 (zinc finger DHHC-type containing 1)
- AGPAT1 (1-acylglycerol-3-phosphate O-acyltransferase 1)
- ZDHHC17 (zinc finger DHHC-type palmitoyltransferase 17)
- CROT (carnitine O-octanoyltransferase)
- GPAT2 (glycerol-3-phosphate acyltransferase 2, mitochondrial)
- ZDHHC19 (zinc finger DHHC-type palmitoyltransferase 19)
- G3X756
- ZDHHC2 (zinc finger DHHC-type palmitoyltransferase 2)
- AGPAT5 (1-acylglycerol-3-phosphate O-acyltransferase 5)
- AGPAT3 (1-acylglycerol-3-phosphate O-acyltransferase 3)
- ZDHHC23 (zinc finger DHHC-type palmitoyltransferase 23)
- TMEM68 (transmembrane protein 68)
- PDHX (pyruvate dehydrogenase complex component X)
